Relations of Homo sapiens BAHCC1 in curated interaction databases, through Pathway Commons

BAHCC1 interacts with ATP5IF1 (IntAct/BioGRID) [PMID 30021884]; BRPF3 (BioGRID) [PMID 31753913]; CLSTN1 (IntAct/BioGRID/HPRD) [PMID 12421765]; COMMD1 (IntAct/BioGRID) [PMID 21988832]; CPNE4 (IntAct/BioGRID) [PMID 28514442, 33961781]; CPNE7 (IntAct/BioGRID) [PMID 28514442, 33961781]; FHIP1B (IntAct) [PMID 34882091]; FHL2 (BioGRID) [PMID 33961781]; FOSL2 (IntAct/BioGRID) [PMID 28514442, 33961781]; GATAD1 (BioGRID) [PMID 26841866]; GSTP1 (BioGRID) [PMID 35271311]; H2BC21 (IntAct/BioGRID) [PMID 30021884]; HDAC1 (IntAct/BioGRID) [PMID 26496610, 28514442, 33961781]; ING1 (BioGRID) [PMID 33961781]; ING2 (IntAct/BioGRID) [PMID 28514442, 33961781]; MYC (IntAct) [PMID 21150319]; PIAS1 (BioGRID) [PMID 34537242]; RBBP4 (BioGRID) [PMID 33961781]; RBBP7 (IntAct/BioGRID) [PMID 26186194, 28514442, 33961781]; SAP30 (IntAct/BioGRID) [PMID 26496610, 33961781]; SINHCAF (IntAct/BioGRID) [PMID 22865885, 28514442, 33961781]; SOX7 (IntAct) [PMID 35016035]; TGIF2LX (BioGRID) [PMID 33961781]; TOP3B (BioGRID) [PMID 35748872]; TRIM25 (BioGRID) [PMID 29117863].
BAHCC1 interacts with UBE2M (BioGRID) [PMID 28581483]; VIRMA (BioGRID) [PMID 29507755]; YTHDC1 (BioGRID) [PMID 34048709].